Organism: Homo sapiens
Source: Human Protein Atlas

Genes (30):
- AMHR2 (anti-Mullerian hormone receptor type 2)
- CD22 (CD22 molecule)
- CDK15 (cyclin dependent kinase 15)
- CMA1 (chymase 1)
- CPA3 (carboxypeptidase A3)
- CRLF2 (cytokine receptor like factor 2)
- CTSG (cathepsin G)
- ERVFRD-1 (endogenous retrovirus group FRD member 1, envelope)
- GATA1 (GATA binding protein 1)
- GCSAML (germinal center associated signaling and motility like)
- HDC (histidine decarboxylase)
- HPGDS (hematopoietic prostaglandin D synthase)
- IL5RA (interleukin 5 receptor subunit alpha)
- LAX1 (lymphocyte transmembrane adaptor 1)
- MRGPRX2 (MAS related GPR family member X2)
- MS4A2 (membrane spanning 4-domains A2)
- OR14L1 (olfactory receptor family 14 subfamily L member 1)
- PIK3R6 (phosphoinositide-3-kinase regulatory subunit 6)
- RAB44 (RAB44, member RAS oncogene family)
- RGS13 (regulator of G protein signaling 13)
- RHEX (regulator of hemoglobinization and erythroid cell expansion)
- SIGLEC6 (sialic acid binding Ig like lectin 6)
- SIGLEC8 (sialic acid binding Ig like lectin 8)
- SLC18A2 (solute carrier family 18 member A2)
- SLC8A3 (solute carrier family 8 member A3)
- STAP1 (signal transducing adaptor family member 1)
- TESPA1 (thymocyte expressed, positive selection associated 1)
- TPSAB1 (tryptase alpha/beta 1)
- TPSB2 (tryptase beta 2)
- TPSD1 (tryptase delta 1)

Gene class: Colon - Mast cells (cell type enriched in tissue)
